Organism: Homo sapiens
Source: miEAA, miRTarBase mature

microRNAs (25):
- hsa-miR-106b-5p
- hsa-miR-125b-5p
- hsa-miR-130a-3p
- hsa-miR-130b-3p
- hsa-miR-17-5p
- hsa-miR-19b-3p
- hsa-miR-20a-5p
- hsa-miR-20b-5p
- hsa-miR-2392
- hsa-miR-301a-3p
- hsa-miR-301b-3p
- hsa-miR-3182
- hsa-miR-3666
- hsa-miR-4295
- hsa-miR-4426
- hsa-miR-4435
- hsa-miR-4490
- hsa-miR-454-3p
- hsa-miR-4647
- hsa-miR-4662b
- hsa-miR-4671-3p
- hsa-miR-4708-3p
- hsa-miR-4774-5p
- hsa-miR-519d-3p
- hsa-miR-93-5p

microRNA set: PDZD11
